Organism: Homo sapiens
Source: Enrichr library Jensen COMPARTMENTS
Set type: proteins located in a subcellular compartment
Resource: http://compartments.jensenlab.org/

Genes (10):
- PLK1 (polo like kinase 1)
- DSN1 (DSN1 component of MIS12 kinetochore complex)
- CCNB1 (cyclin B1)
- BUB1B (BUB1 mitotic checkpoint serine/threonine kinase B)
- MIS18BP1 (MIS18 binding protein 1)
- CENPA (centromere protein A)
- REC8 (REC8 meiotic cohesin complex component)
- MIS12 (MIS12 kinetochore complex component)
- BUB1 (BUB1 mitotic checkpoint serine/threonine kinase)
- CENPC (centromere protein C)

Gene list: Condensed nuclear chromosome kinetochore
